Origin recognition complex (ORC)
Homo sapiens, HGNC gene groups

In molecular biology, ORC or origin recognition complex is a multi-subunit DNA binding complex (6 subunits) that binds in all eukaryotes in an ATP-dependent manner to origins of replication. The subunits of this complex are encoded by the ORC1, ORC2, ORC3, ORC4, ORC5 and ORC6 genes. ORC is a central component for eukaryotic DNA replication, and binds chromatin at replication origins throughout the cell cycle. ORC directs DNA replication throughout the genome and is required for its initiation. ORC bound at replication origins serves as the foundation for assembly of the pre-replication complex (pre-RC), which includes Cdc6, Tah11 (aka Cdt1), and the Mcm2 - Mcm7 complex. Pre-RC assembly during G1 is required for replication licensing of chromosomes prior to DNA synthesis during S phase. Cell cycle -regulated phosphorylation of Orc2, Orc6, Cdc6, and MCM by the cyclin -dependent protein kinase Cdc28 regulates initiation of DNA replication, including blocking reinitiation in G2 / M phase.   In yeast, ORC also plays a role in the establishment of silencing at the mating-type loci Hidden MAT Left (HML) and Hidden MAT Right (HMR). ORC participates in the assembly of transcriptionally silent chromatin at HML and HMR by recruiting the Sir1 silencing protein to the HML and HMR silencers. Both Orc1 and Orc5 bind ATP, though only Orc1 has ATPase activity. The binding of ATP by Orc1 is required for ORC binding to DNA and is essential for cell viability. The ATPase activity of Orc1 is involved in formation of the pre-RC. ATP binding by Orc5 is crucial for the stability of ORC as a whole. Only the Orc1-5 subunits are required for origin binding; Orc6 is essential for maintenance of pre-RCs once formed. Interactions within ORC suggest that Orc2-3-6 may form a core complex. References: PMID:22918579.

Identifier: HGNC group 960

Members (6):
ORC1 ORC2 ORC3 ORC4 ORC5 ORC6
